Organism: Rattus norvegicus
Source: miEAA, GO Annotations indirect mature

microRNAs (1):
- rno-miR-187-3p

microRNA set: protein serine kinase activity (GO:0106310)
